# actomyosin contractile ring

Organism: Xenopus tropicalis
Source: Gene Ontology annotations
Aspect: cellular component
Evidence codes: IBA biological aspect of ancestor

A cytoskeletal structure composed of actin filaments and myosin that forms beneath the plasma membrane of many cells, including animal cells and yeast cells, in a plane perpendicular to the axis of the spindle, i.e. the cell division plane. In animal cells, the contractile ring is located at the cleavage furrow. In budding fungal cells, e.g. mitotic S. cerevisiae cells, the contractile ring forms at the mother-bud neck before mitosis.

Genes annotated directly (2):
- anln (anillin, actin binding protein): is active in, IBA
- rtkn (rhotekin): is active in, IBA

Identifier: GO:0005826
Synonyms: CAR; contractile actomyosin ring
Parent terms: is a contractile ring; part of cortical actin cytoskeleton; part of cell division site
